# Brain - Substantia Nigra Male 70-79

Organism: Homo sapiens
Source: Enrichr library GTEx Tissues V8 2023
Set type: genes expressed above or below average in a tissue or tissue sample
Resource: https://gtexportal.org/home/

Up-regulated or higher (100):
- HEPACAM (hepatic and glial cell adhesion molecule)
- STK32A (serine/threonine kinase 32A)
- FAM181B (family with sequence similarity 181 member B)
- KCNE5 (potassium voltage-gated channel subfamily E regulatory subunit 5)
- PIP4K2A (phosphatidylinositol-5-phosphate 4-kinase type 2 alpha)
- SOX2 (SRY-box transcription factor 2)
- RIDA (reactive intermediate imine deaminase A)
- FOXB1 (forkhead box B1)
- CCDC160 (coiled-coil domain containing 160)
- CNDP1 (carnosine dipeptidase 1)
- PPIAL4G (peptidylprolyl isomerase A like 4G)
- GPR151 (G protein-coupled receptor 151)
- APOE (apolipoprotein E)
- DTNA (dystrobrevin alpha)
- SCRG1 (stimulator of chondrogenesis 1)
- TSC22D4 (TSC22 domain family member 4)
- FGF1 (fibroblast growth factor 1)
- SLCO1A2 (solute carrier organic anion transporter family member 1A2)
- LHFPL1 (LHFPL tetraspan subfamily member 1)
- ASB3 (ankyrin repeat and SOCS box containing 3)
- SHTN1 (shootin 1)
- MBP (myelin basic protein)
- OXTR (oxytocin receptor)
- S100B (S100 calcium binding protein B)
- ADCYAP1R1 (ADCYAP receptor type I)
- SRI (sorcin)
- ROM1 (retinal outer segment membrane protein 1)
- PLEKHB1 (pleckstrin homology domain containing B1)
- PAQR6 (progestin and adipoQ receptor family member 6)
- FAM107A (family with sequence similarity 107 member A)
- GLUD1 (glutamate dehydrogenase 1)
- C1orf122 (chromosome 1 open reading frame 122)
- TRPM3 (transient receptor potential cation channel subfamily M member 3)
- BAALC (BAALC binder of MAP3K1 and KLF4)
- GNA12 (G protein subunit alpha 12)
- TRIL (TLR4 interactor with leucine rich repeats)
- NTSR2 (neurotensin receptor 2)
- C1orf54 (chromosome 1 open reading frame 54)
- ITPKB (inositol-trisphosphate 3-kinase B)
- PAIP2B (poly(A) binding protein interacting protein 2B)
- SPACA5 (sperm acrosome associated 5)
- TMEM278 (transmembrane protein 278)
- DBX2 (developing brain homeobox 2)
- NKX6-2 (NK6 homeobox 2)
- MTURN (maturin, neural progenitor differentiation regulator homolog)
- CLU (clusterin)
- KAT2B (lysine acetyltransferase 2B)
- SLC6A3 (solute carrier family 6 member 3)
- LYPD1 (LY6/PLAUR domain containing 1)
- CST3 (cystatin C)
- MED29 (mediator complex subunit 29)
- MRO (maestro)
- RPE65 (retinoid isomerohydrolase RPE65)
- AMOT (angiomotin)
- SLC39A12 (solute carrier family 39 member 12)
- NDRG2 (NDRG family member 2)
- TTYH1 (tweety family member 1)
- SEC14L2 (SEC14 like lipid binding 2)
- SLC6A11 (solute carrier family 6 member 11)
- BCAS1 (brain enriched myelin associated protein 1)
- C18orf32 (chromosome 18 open reading frame 32)
- NPAS3 (neuronal PAS domain protein 3)
- CA14 (carbonic anhydrase 14)
- ARHGEF6 (Rac/Cdc42 guanine nucleotide exchange factor 6)
- TCFL5 (transcription factor like 5)
- SMOX (spermine oxidase)
- PRLHR (prolactin releasing hormone receptor)
- LIX1 (limb and CNS expressed 1)
- PITPNC1 (phosphatidylinositol transfer protein cytoplasmic 1)
- SHISA6 (shisa family member 6)
- ANKRD40 (ankyrin repeat domain 40)
- RND2 (Rho family GTPase 2)
- ALDH7A1 (aldehyde dehydrogenase 7 family member A1)
- SLC15A5 (solute carrier family 15 member 5)
- PRR18 (proline rich 18)
- TECTB (tectorin beta)
- SPX (spexin hormone)
- CABLES1 (Cdk5 and Abl enzyme substrate 1)
- C10orf105 (chromosome 10 open reading frame 105)
- GPR143 (G protein-coupled receptor 143)
- SLC25A18 (solute carrier family 25 member 18)
- KCNN3 (potassium calcium-activated channel subfamily N member 3)
- NKAIN4 (sodium/potassium transporting ATPase interacting 4)
- F2RL2 (coagulation factor II thrombin receptor like 2)
- SCD5 (stearoyl-CoA desaturase 5)
- GCSH (glycine cleavage system protein H)
- TLCD1 (TLC domain containing 1)
- TUBB2B (tubulin beta 2B class IIb)
- SLC5A11 (solute carrier family 5 member 11)
- PBXIP1 (PBX homeobox interacting protein 1)
- CDH20 (cadherin 20)
- METRN (meteorin, glial cell differentiation regulator)
- ENPP5 (ectonucleotide pyrophosphatase/phosphodiesterase family member 5)
- HIPK2 (homeodomain interacting protein kinase 2)
- KIF6 (kinesin family member 6)
- MT3 (metallothionein 3)
- TTYH2 (tweety family member 2)
- PIRT (phosphoinositide interacting regulator of transient receptor potential channels)
- PEX10 (peroxisomal biogenesis factor 10)
- GPR37L1 (G protein-coupled receptor 37 like 1)
